ATP-dependent polydeoxyribonucleotide 5'-hydroxyl-kinase activity
Mus musculus, miEAA, miRPathDB GO Molecular function mature

microRNAs (1):
mmu-miR-874-3p
